Disease: Lathyrism
Species: Homo sapiens
Database: Rat Genome Database disease ontology annotations
Description: A paralytic condition of the legs caused by ingestion of lathyrogens, especially BETA-AMINOPROPIONITRILE or beta-N-oxalyl amino-L-alanine, which are found in the seeds of plants of the genus LATHYRUS.
Identifier: DOID:9001795
Synonyms: Neurolathyrism
Parent terms: is a Plant Poisoning
Evidence codes: ISO sequence orthology

Genes annotated directly (1):
- KDR (kinase insert domain receptor): ISO PMID:20058324
